Organism: Caenorhabditis elegans
Source: Alliance of Genome Resources disease annotations
Evidence codes: IEA electronic annotation

Associated genes (28):
- C33A11.2 (Aa_trans domain-containing protein): marker via orthology, IEA based on Dram1 (Rno) | implicated via orthology, IEA based on DRAM1 (Hsa)
- ced-3 (Cell death protein 3 subunit p17): marker via orthology, IEA based on Casp3 (Rno), Casp7 (Rno)
- daf-18 (Phosphatidylinositol 3,4,5-trisphosphate 3-phosphatase and dual-specificity protein phosphatase daf-18): marker via orthology, IEA based on PTEN (Hsa), Pten (Rno)
- elt-2 (Transcription factor elt-2): implicated via orthology, IEA based on GATA5 (Hsa)
- elt-4 (putative transcription factor elt-4): implicated via orthology, IEA based on GATA5 (Hsa)
- gldi-4 (ZZ-type domain-containing protein): marker via orthology, IEA based on Sqstm1 (Rno)
- gpx-3 (Glutathione peroxidase 3): marker via orthology, IEA based on GPX3 (Hsa)
- gpx-4 (Glutathione peroxidase): marker via orthology, IEA based on GPX3 (Hsa)
- gpx-5 (Glutathione peroxidase): marker via orthology, IEA based on GPX3 (Hsa)
- gsk-3 (Glycogen synthase kinase-3): marker via orthology, IEA based on Gsk3b (Rno)
- lgg-2 (Protein lgg;Protein lgg-2): marker via orthology, IEA based on Map1lc3a (Rno)
- mls-1 (T-box transcription factor mls-1): marker via orthology, IEA based on Tbx1 (Rno)
- ndub-5 (NADH dehydrogenase): marker via orthology, IEA based on Ndufb5 (Rno)
- nhr-23 (Nuclear hormone receptor family member nhr-23): marker via orthology, IEA based on RORA (Hsa)
- plc-3 (1-phosphatidylinositol 4,5-bisphosphate phosphodiesterase gamma plc-3): marker via orthology, IEA based on Plcg1 (Rno)
- rga-8 (Rho-GAP domain-containing protein): marker via orthology, IEA based on Arhgap17 (Rno)
- rho-1 (Ras-like GTP-binding protein rhoA): marker via orthology, IEA based on Rhoa (Rno)
- sdhb-1 (Succinate dehydrogenase): marker via orthology, IEA based on Sdhb (Rno)
- sqst-1 (ZZ-type domain-containing protein): marker via orthology, IEA based on Sqstm1 (Rno)
- sqst-2 (ZZ-type domain-containing protein): marker via orthology, IEA based on Sqstm1 (Rno)
- sqst-3 (ZZ-type domain-containing protein): marker via orthology, IEA based on Sqstm1 (Rno)
- sqst-4 (ZZ-type domain-containing protein): marker via orthology, IEA based on Sqstm1 (Rno)
- srp-2 (Serpin domain-containing protein): marker via orthology, IEA based on SERPING1 (Hsa), Serping1 (Rno)
- srp-6 (Serpin domain-containing protein): marker via orthology, IEA based on SERPING1 (Hsa), Serping1 (Rno)
- srp-7 (Serpin domain-containing protein): marker via orthology, IEA based on SERPING1 (Hsa), Serping1 (Rno)
- srp-8 (Serpin domain-containing protein): marker via orthology, IEA based on SERPING1 (Hsa), Serping1 (Rno)
- stg-1 (STarGazin (mammalian calcium channel) homolog): marker via orthology, IEA based on CACNG4 (Hsa)
- zag-1 (Zinc finger E-box-binding homeobox protein zag-1): marker via orthology, IEA based on Zeb1 (Rno)

Disease: acute myocardial infarction
Identifier: DOID:9408
Parent terms: is a myocardial infarction
